TOPBP1 (Homo sapiens): relations recorded in curated interaction databases

TOPBP1 interacts with ABL1 (BioGRID) [PMID 15961388]; ACAT1 (BioGRID) [PMID 22939629]; ACTG1 (BioGRID) [PMID 24239288]; AKT1 (IntAct/BioGRID/HPRD) [PMID 17006541]; APEX1 (BioGRID) [PMID 34079125]; APP (BIND); ATF2 (BIND) [PMID 15546613]; ATM (BioGRID/HPRD) [PMID 11756551, 19023333]; ATR (BioGRID) [PMID 19097996, 24081328, 28439015, 30940728]; ATRIP (IntAct/BioGRID) [PMID 17616665, 20871591, 24990965, 30940728]; BARD1 (BioGRID) [PMID 16391231]; BLM (BioGRID) [PMID 24239288, 30295604]; BMPR2 (HPRD) [PMID 15188402]; BRCA1 (IntAct/DIP/BioGRID) [PMID 11395493, 12697828, 16391231, 19766185, 23157317, 23901102 and 3 more]; BRD2 (BioGRID) [PMID 35831314]; BRD4 (IntAct) [PMID 11934899, 17006541]; BRIP1 (BioGRID) [PMID 16391231, 20159562, 21127055, 23157317, 24573678, 30295604 and 1 more]; CBLN4 (IntAct/BioGRID) [PMID 28514442, 33961781]; CBX3 (BioGRID) [PMID 36129980]; CDC45 (IntAct/BioGRID) [PMID 17887956, 20065034, 23364835]; CDK8 (BioGRID) [PMID 30695077]; CDO1 (IntAct/BioGRID) [PMID 28514442, 33961781]; CEBPA (BIND) [PMID 15588942]; CEBPD (BIND) [PMID 15588942]; CEBPE (BIND) [PMID 15588942].
TOPBP1 interacts with CHEK1 (BioGRID) [PMID 17686975]; CIP2A (BioGRID) [PMID 25833693, 34145035]; CLSTN1 (IntAct/HPRD) [PMID 12421765, 14681467]; CREBBP (BIND) [PMID 15619633]; DCAF1 (BioGRID) [PMID 24239288]; DDB1 (BioGRID) [PMID 24239288]; DNMT1 (BIND) [PMID 15688037]; DNMT3A (BIND) [PMID 15688037]; DNMT3B (BIND) [PMID 15688037]; DTD1 (BioGRID) [PMID 20065034]; E2F1 (BIND/IntAct/DIP/BioGRID/HPRD) [PMID 10766737, 11799067, 12697828, 12808131, 14576432, 14576433 and 4 more]; E2F2 (BIND) [PMID 10766737]; E2F3 (BIND) [PMID 10766737]; E2F4 (BIND) [PMID 10766737, 11799067, 15525513, 15782160]; EGLN3 (IntAct/BioGRID) [PMID 26972000]; ELP3 (BIND) [PMID 15616580]; ERCC1 (BioGRID) [PMID 26344197]; ERCC2 (BioGRID) [PMID 26344197]; ESR1 (IntAct/BioGRID) [PMID 20348541, 31527615]; FANCD2 (BioGRID) [PMID 31180492]; FHL3 (BioGRID) [PMID 30217970]; GINS1 (BioGRID) [PMID 23629628]; H1-2 (IntAct/BioGRID) [PMID 30021884]; H2BC10 (IntAct/BioGRID) [PMID 25281560]; H2BC4 (IntAct/BioGRID) [PMID 25281560].
TOPBP1 interacts with H2BC6 (IntAct/BioGRID) [PMID 25281560]; H2BC7 (IntAct/BioGRID) [PMID 25281560]; H2BC8 (IntAct/BioGRID) [PMID 25281560]; H3-3A (BioGRID) [PMID 36089195]; H3-3B (BioGRID) [PMID 36089195]; H3-4 (BIND) [PMID 15619633, 16025112]; H3C1 (BioGRID) [PMID 36089195]; H3C10 (BioGRID) [PMID 36089195]; H3C11 (BioGRID) [PMID 36089195]; H3C12 (BioGRID) [PMID 36089195]; H3C2 (BioGRID) [PMID 36089195]; H3C3 (BioGRID) [PMID 36089195]; H3C4 (BioGRID) [PMID 36089195]; H3C6 (BioGRID) [PMID 36089195]; H3C7 (BioGRID) [PMID 36089195]; H3C8 (BioGRID) [PMID 36089195]; H4C1 (BIND/BioGRID) [PMID 15688037, 24239288, 30804502]; H4C11 (BIND/BioGRID) [PMID 15688037, 24239288, 30804502]; H4C12 (BIND/BioGRID) [PMID 15688037, 24239288, 30804502]; H4C13 (BIND/BioGRID) [PMID 15688037, 24239288, 30804502]; H4C14 (BIND/BioGRID) [PMID 15688037, 24239288, 30804502]; H4C15 (BIND/BioGRID) [PMID 15688037, 24239288, 30804502]; H4C16 (BIND/BioGRID) [PMID 15688037, 24239288, 30804502]; H4C2 (BIND/BioGRID) [PMID 15688037, 24239288, 30804502]; H4C3 (BIND/BioGRID) [PMID 15688037, 24239288, 30804502].
TOPBP1 interacts with H4C4 (BIND/BioGRID) [PMID 15688037, 24239288, 30804502]; H4C5 (BIND/BioGRID) [PMID 15688037, 24239288, 30804502]; H4C6 (BIND/BioGRID) [PMID 15688037, 24239288, 30804502]; H4C8 (BIND/BioGRID) [PMID 15688037, 24239288, 30804502]; H4C9 (BIND/BioGRID) [PMID 15688037, 24239288, 30804502]; HDAC1 (BIND) [PMID 15619633, 15688037]; HDAC2 (BIND) [PMID 15619633]; HDAC3 (BIND) [PMID 15619633]; HDAC4 (BIND) [PMID 15619633]; HDAC5 (BIND) [PMID 15619633]; HDLBP (BioGRID) [PMID 22939629]; HES1 (BIND) [PMID 15546612]; HSPA5 (BioGRID) [PMID 24239288]; HSPA8 (BioGRID) [PMID 24239288]; HUS1 (BioGRID) [PMID 20545769]; JUN (BIND) [PMID 15546613]; KAT2B (BIND) [PMID 15616580]; KMT2A (IntAct) [PMID 17913746]; KMT2B (IntAct) [PMID 17913746]; KMT2D (IntAct) [PMID 17913746]; KRT25 (BIND) [PMID 15546612]; MAX (BIND) [PMID 12808131]; MCPH1 (BioGRID) [PMID 25301947]; MDC1 (IntAct/BioGRID) [PMID 21482717, 23891287, 24239288, 27590578, 29656893, 30898438]; MECP2 (BIND) [PMID 14633992].
TOPBP1 interacts with MSH6 (BioGRID) [PMID 20029092]; MTBP (BioGRID) [PMID 23704573, 30695077]; MUTYH (BioGRID) [PMID 26312135]; MYC (BIND) [PMID 12808131]; NBN (BioGRID) [PMID 17765870, 27590578, 35831314]; NEDD9 (IntAct) [PMID 20360068]; NFYA (BioGRID) [PMID 21930790]; NLE1 (BioGRID) [PMID 37689310]; NUP43 (BioGRID) [PMID 37689310]; OTUD6A (BioGRID) [PMID 35768646]; PARP1 (BioGRID) [PMID 17340632, 34079125]; PDCD4 (BioGRID) [PMID 29395067]; PHF8 (BioGRID) [PMID 33010150, 33961781]; PIAS2 (BIND/IntAct) [PMID 15580267, 17006541]; PLEKHA4 (BioGRID) [PMID 31091453]; PLK1 (IntAct/BioGRID) [PMID 26186194, 26811421, 28514442, 33961781]; PML (BioGRID/HPRD) [PMID 12773567, 19023333]; PMS2 (BioGRID) [PMID 20029092]; POLE (DIP/BioGRID/HPRD) [PMID 11395493]; POLR1G (BioGRID) [PMID 34079125]; POLR2A (BIND) [PMID 15546612]; PPHLN1 (BioGRID) [PMID 21466675]; PPP1CC (IntAct/BioGRID) [PMID 21382349]; PRPF18 (BioGRID) [PMID 35831314]; PTBP3 (IntAct) [PMID 22575643].
TOPBP1 interacts with PTGES3 (BioGRID) [PMID 33961781]; RAD1 (BioGRID) [PMID 20545769]; RAD51 (BioGRID) [PMID 26811421]; RAD9A (IntAct/DIP/BioGRID/HPRD) [PMID 11395493, 12734188, 12941802, 17006541, 17575048, 20545769 and 7 more]; RAI1 (BioGRID) [PMID 17913746]; RBBP8 (BioGRID) [PMID 30217970]; RBL2 (BIND) [PMID 15525513]; RBPJ (BIND) [PMID 15546612]; REST (BIND) [PMID 15035981]; RHNO1 (BioGRID) [PMID 21659603, 25602520, 30295604, 33961781]; RMI1 (BioGRID) [PMID 24239288]; RPA1 (BioGRID) [PMID 20159562]; RPAP2 (BioGRID) [PMID 17643375]; SET (BioGRID) [PMID 33010150]; SF3B2 (BioGRID) [PMID 30217970]; SIRT1 (BioGRID) [PMID 31502386]; SLX4 (BioGRID) [PMID 25030699, 31495888, 37071664]; SMARCA4 (BIND/BioGRID) [PMID 15035981, 15616580, 20571081]; SMARCA5 (BIND) [PMID 15616580]; SMARCAD1 (BioGRID) [PMID 28063255]; SMARCC2 (BIND) [PMID 15035981]; SMC4 (BioGRID) [PMID 24239288]; SMC5 (IntAct) [PMID 36373674]; SP1 (BIND) [PMID 15619633]; SP3 (BIND) [PMID 15619633].
TOPBP1 interacts with SUPT16H (BIND) [PMID 15546612]; SUV39H1 (BioGRID) [PMID 36129980]; TAF1 (BIND) [PMID 12808131]; TBC1D4 (IntAct/HPRD) [PMID 12421765, 14681467]; TCF20 (IntAct/BioGRID) [PMID 17913746]; TCFL5 (HPRD) [PMID 17006541]; TELO2 (BioGRID) [PMID 19097996]; TERF2IP (BioGRID) [PMID 34079125]; TEX11 (BioGRID) [PMID 30217970]; TFAP4 (BioGRID) [PMID 19505873]; TICRR (BioGRID) [PMID 21700459, 23696651, 23704573, 28439015, 30295604, 30695077]; TIPARP (BioGRID) [PMID 35439318]; TNFAIP2 (BioGRID) [PMID 22939629]; TOP1 (IntAct) [PMID 17006541]; TOP2B (BioGRID/HPRD) [PMID 9461304]; TP53 (BioGRID) [PMID 21930790, 28439015, 29653964, 31570706]; TP53BP1 (IntAct/BioGRID) [PMID 11756551, 20871591, 29656893]; TP63 (BioGRID) [PMID 21930790]; TP73 (BioGRID) [PMID 21930790]; UBC (IntAct) [PMID 18923429]; UBR5 (BioGRID/HPRD) [PMID 11714696]; USP13 (BioGRID) [PMID 33592542]; VIRMA (BioGRID) [PMID 29507755]; ZBTB17 (IntAct/BioGRID/HPRD) [PMID 12408820, 17006541, 18923429]; ZNF330 (BioGRID) [PMID 34079125].
TOPBP1 is in a complex with BACH1 (CORUM) [PMID 16391231]; BARD1 (CORUM) [PMID 16391231]; BRCA1 (CORUM) [PMID 16391231]; MLH1 (CORUM) [PMID 16391231]; MRE11 (CORUM) [PMID 16391231]; MSH6 (CORUM) [PMID 16391231]; NBN (CORUM) [PMID 16391231]; RAD50 (CORUM) [PMID 16391231]; RBBP8 (CORUM) [PMID 16391231]; RHNO1 (CORUM) [PMID 25602520].